# dentate nucleus, right

Organism: Homo sapiens
Source: Harmonizome dataset Allen Brain Atlas Adult Human Brain Tissue Gene Expression Profiles
Set type: tissue
Association: gene-tissue associations by differential expression of gene across tissues
Measurement: gene expression by microarray

High expression (1641):
SRARP, GBA3, NR1H3, SH2D2A, CARD9, DOK3, CYP7A1, LRIT1, LPO, CDH16, RITA1, TCIRG1, BOLA3, NOTCH3, ST6GALNAC1, KRT4, HSPA12B, FAM167B, ATP10A, NPY4R, SP6, GATA1, PRRG2, LINC02076, RTL4,
CD248, GIMAP4, FOXQ1, OR2T4, PLEKHF1, IL23A, FRMD8, FGR, ZC3H12D, KANK3, OR5C1, USHBP1, KLF2, EPN3, NAA11, CASP4, SUPT4H1, MLKL, ADGRF5P2, KYNU, BEND6, ADCY4, RRP36, CD70, KIRREL1,
IL10RB, TBX1, CCDC69, CD68, FOXS1, SOX18, GJA4, SERTAD1, CSAG1, IL18BP, ITIH5, CXCL12, PRX, PRND, DEDD, RBMY1A1, FOXC1, OR8H3, SLC14A2, DOCK6, ABHD16B, LRRC32, HYKK, MRPL21, KCNN4,
PLA2G7, OR1S1, NOSTRIN, BGN, EYA2, PODXL, TSSK3, OR4D6, RFPL1, EDN1, ESAM, CALML3, KCNH6, AURKA, STARD7-AS1, EDN3, HTRA3, FGD5, CD34, MAMSTR, OLFML2A, CLPS, GRAP, CSAG3, SCLY,
CARMN, IL10RA, RIN3, MRPS24, CLEC9A, SYT3, APOL3, RAMP2, NUTM2D, KLF4, KCNG4, SPDYC, SLC25A10, LOC100130856, FREY1, HCP5, ZNF366, ZNF385A, SHE, P2RX3, ASAH2, SLC19A1, SPRED3, LGALS9C, TCIM,
LINC01278, AKT1S1, P2RY14, GIMAP5, LINC03042, UBE2O, KREMEN2, GIMAP8, RCSD1, TUSC2, MAGEA12, PRDM7, GIMAP6, NOTCH4, TOR4A, BCL6B, FBLN2, GPER1, CNGA1, ENG, GFRAL, CSPG4, SMAD6, KLF14, DLX4,
GML, ENDOG, FAM110D, CABLES2, ESRRA, C5orf58, SPNS3, OR2W5, UMOD, GBP4, PAQR5, CAVIN2, AFAP1L1, B3GNT7, CCRL2, SLC25A15, CHRNA2, SLC4A11, FKBP6, DPEP2, CSAG4, PHF12, ACAN, THAP10, RBPJL,
ACVRL1, CCN5, SLC7A5, DNAH17, C6orf47, TLX2, SERF2, MAGEC2, HSPA1L, SH2D3A, LINC00938, AMZ1, FMC1, CASP10, MED11, PRR13, SOX17, SLC5A6, GPR157, ABCA9, ILRUN, SCP2D1-AS1, CMTM8, ERG, C1QL4,
SLC35G1, LOC340085, TBC1D4, DDX19A, TLCD3B, LOC100268168, F2RL3, ITGAL, BORCS8, MOGAT3, LINC00997, CFH, ISCA1, ZFYVE19, CABP2, ZBTB42, LILRB4, OR2T5, F10, SIX1, KIF26A, AQP10, SOX7, ERICH6, NKX6-3,
G0S2, ADGRF5, PECAM1, PDGFB, PALD1, SLC39A8, HYAL2, ZNF707, LIAT1, PTPRCAP, CASP2, HIC1, KRTAP5-2, PIGW, FER1L4, LILRA3, LOC401913, SYAP1, CYTL1, LINC00482, TMC4, KRTAP11-1, HBBP1, APOC4, MTMR11,
ESYT2, YIF1B, CPA5, RFX5, SDHD, CD4, BCORP1, LOC100128816, RAD51, ACTRT2, VCY, HDAC7, RNASE2CP, ST6GAL1, NAPSB, MPIG6B, PDSS2, B3GALT4, ALDH16A1, FOXL2, SIAH3, TRIM21, PROSER2, EPB41L1, WFDC10B,
KRTAP19-8, RPP25, KIF23, ZSWIM8, C12orf56, ROBO4, TASL, FZD10, KLF1, RLN3, CLEC3B, LRRC72, SLCO2B1, ARHGEF15, ZBTB49, GSTK1, F7, TMEM37, ZNF213, SLC11A1, CYCS, HAS3, FGF8, CFHR3, MOSPD1,
FOXF1, SLC39A7, PHF7, TSKU, DNAJC22, IL38, TSPAN32, ANKRD52, RNF26, DIPK2B, ZBTB7B, ANKRD2, LMLN, DENND4B, VSIG10, FRG2C, FXYD5, LOC100128843, SLC25A2, WDFY4, CRMA, NES, SLC5A4, FBXO24, DLL1,
TULP2, PITPNA, FCGR1A, TMEM86B, CLEC4A, TBX15, HTR6, ART5, TMEM72, DIO3OS, SLC46A3, SLC6A6, C1orf210, MRPL47, EMC6, SEMA3G, FCN1, HSBP1L1, FCGBP, LGALS13, CENPK, PTGER4P2-CDK2AP2P2, LILRA1, LOC100130256, LCE3B,
DEXI, IGF2BP1, ACBD4, PRRG4, TROAP, SLC6A12, MRPS25, CPA3, OPA3, LIMS2, TESMIN, BMP2, SIKE1, ATPAF1, MARVELD2, FOXA3, SNX24, C2CD4B, CACFD1, ALOXE3, IL15RA, OXER1, LMOD2, TRNP1, MEX3D,
ADAMTS7P3, RHBDF2, ANO7, APOL1, MRM1, MRPL50, SIGLEC17P, FAM43B, HUNK, PPP1R16B, IL26, PLEKHH2, OR5L2, MNDA, HNF1B, IL32, GPR3, LAMA3, LOC100272217, POLD4, UBD, MUSTN1, CEBPA, LIAS, GJA9,
RELT, KRT222, LAIR1, CCL14, FAM201A, CCDC185, SMIM29, NR4A1, GGT5, SPRY4, PRSS56, GDF7, FLT1, CDKN2A, SCGB1A1, LYL1, HDLBP, NFKB2, CCND1, OTULIN, OR2Y1, LCE3A, UQCR11, SMIM3, MRPS12,
PRAM1, ARHGAP39, FBLIM1, GAB4, GARIN5A, MUC3A, SLC25A19, ZNF787, OR11H4, NDUFA7, FAABTP, KLK12, TLR5, FUNDC1, TMEM204, CDCA8, PTMS, KANK4, MIER2, IGF2, EPAS1, SQOR, CACNG7, ITPR3, KCNE4,
MYOZ3, DESI1, SPATC1, SLC5A10, TAS2R41, MRPL35, UCHL5, SCRT2, RSPH6A, HSPC081, CARD10, FAM3D, COPA, IPO8, HSPA1A, SLC2A1, TDRD10, AQP7P1, ERF, RRAS, FBXL14, CLCA1, ITGA5, TDH, HNF1A,
ZNF101, MMP25, NKX3-1, WNT11, KAZALD1, PAX4, MCL1, STAB1, TEK, MMRN2, ELMO3, FOXD4L3, SUCLA2, SERPINH1, RWDD1, PPIC, SERPINA6, ADAP2, BAG1, GPC2, NPHS2, SOAT2, NAP1L1, IER2, KRTAP19-7,
LRRC70, MTMR9LP, CDX1, H1-7, MYBPC3, EMCN, SHD, ARHGDIB, CYP1B1, TRGV5, COLEC12, AGER, MAP9, CLVS1, EIF5AL1, SMAGP, ADGRA2, SCIMP, EMP2, GUCY2GP, TMEM60, GZMB, TFPI, ZSWIM4, EVPL,
SHOX, FABP4, ITGAX, OR13C8, KBTBD13, VRTN, EBLN2, CYSRT1, XTBD1, HMOX2, BTG2, PRODH2, SPN, VMO1, PIGC, NAT1, CMKLR1, INSL3, RPP25L, CILP2, PLA2G4F, OMD, SLC7A6, RNF144B, SLC25A5-AS1,
GBP2, UCP3, FPR1, DCDC2B, C3orf22, MYG1, TPP2, PTGES2-DT, NHERF2, DNAJB1, SLC6A10P, ZBTB22, TIE1, SLC6A18, KCNQ1, RHPN1, DCAF4L2, RNF126, GNG11, KGD4, APOA1, TAS2R39, LAMC3, NPSA, TMEM223,
RSPH14, MYO15B, DFFA, RBMY1A3P, ATP6V0A4, LINC00479, COBLL1, CD53, PTGDR2, BHLHA15, TSPO, WFDC3, SIX5, LOC401176, VPS9D1, HLA-DOB, WDR55, LCE1C, OR2T27, NDUFC1, ADGRL4, FCGR3B, HYAL1, PRELP, CLEC18B,
SCGB3A2, TSHB, C4orf33, THBD, PLEKHG7, TKTL1, S1PR2, TOMM20L, QPRT, LILRB5, LINC02875, TNFRSF10C, MYBPH, IRX6, LTBP2, OAZ3, TBXAS1, PPY, CARD6, TBX21, CCL21, GHRL, GALP, IFNAR2, PLBD2,
NCKAP1L, CGAS, TBX2, HLA-DOA, TFAP2C, MRGBP, FERD3L, SERINC4, LOC728100, CDK5R2, SIK1, ALG12, UFSP1, ALG3, LANCL3, TMPPE, SSUH2, LOC113230, RGL3, MGC34800, OGDH, NACC2, FN1, TRAF3IP3, BTNL9,
COXFA4L2, WDTC1, TES, FFAR4, EME1, ECSCR, GON7, PRSS58, PLPP7, CENPVL1, TRPT1, TNFSF10, IGLON5, SRD5A2, CTF1, TM6SF1, NAIF1, LINC02908, ALPP, NARS1, NTAN1, CERK, KRTAP10-11, PEDS1, DNHD1,
TBX6, EID2, PFDN1, SLC22A23, NEU4, C17orf75, DUSP9, SP140L, MRPL52, IFI30, CCL24, TNFAIP8, HMGCS2, FEN1, ALOX12B, NFAM1, PRICKLE3, SNX21, TRIM63, ATP5F1EP2, CSF2RB, C12orf75, APOL4, MYOF, FITM1,
AJUBA, ZMYND15, GLA, PDZD8, GJB7, CIMAP1D, ASPN, APOLD1, HPS3, CASP5, CDS1, TMEM141, FES, RAB1B, STK24, CDCA3, C1QB, FOXF2, FLI1, EIF2AK3, DCD, GLMP, GAS6, HHEX, ITM2A,
SMAD7, OTUD6A, SBK1, NOL6, TRIOBP, SYCP1, CD79A, ASB10, H2AX, LOC729305, OR10W1, FRAT2, HLA-DQA2, CDCA5, PLD4, TP53AIP1, CACTIN, MARK1, SLC38A1, LINC00626, IL18, LINC01588, ANKRD37, ITGA8, IFNL2,
MIXL1, PAX9, TEX13B, ERVV-1, B3GAT1-DT, HLA-DRB5, TBC1D27P, LOC100129455, NKG7, TEX56P, GPHA2, KCTD9, ANKRD33, PTPRB, KRTAP12-1, GHITM, CLEC14A, KRTAP10-9, LINC00923, TAF1L, CLDN14, A2M, NKD2, GPR17, NTF4,
LOC401021, TBX10, POLM, SLITRK3, FKBP4, CNGB1, TMEM143, ZDHHC3, C19orf53, CLEC2B, CCR5, ACSL6, MISP, BCL2L12, SYN3, ATP2A1, ZC3H13, SP140, ALOX5AP, CASC15, MYCT1, DACT3, TMEM277P, SBNO2, TRIM38,
OAS3, GPR150, CCL4, GAS2, ZNF814, RIMKLA, CD3D, RAC2, COL11A1, CLEC11A, TACC3, LCE6A, MCM9, ENTREP3, LOC283701, ESRRB, CIMAP1A, CDA, PLA2G10, DUSP1, KY, KIR3DL1, ST8SIA1, FHIT, LOC440570,
SLC31A1, PLA1A, TMEM70, GPR39, COL1A2, ANXA2R, FERMT3, CDK2, APOL5, PLAAT1, KRTAP10-10, CRLF2, C1QA, OR2W3, FBXL19-AS1, PTAFR, INSL4, TTC24, ATP5ME, TEKT4P2, PDE6G, AMBN, CRNN, NQO2, C19orf38,
PTPN22, NDUFA3, ID1, TTC39B, USP29, LINC01191, ABI3, ASIC3, ICAM1, SPOCK2, MYLK2, GSTT1, SP100, LOC400553, SLC16A6, SLC46A1, XAF1, CCDC126, SLC45A3, ZFP36, ZNF672, AZU1, CCL25, PAFAH2, DNAI3,
SCAF1, SFTPC, VSIR, DYTN, HSD11B2, FOXL1, TUBG1, AFG1L, SLC30A10, SLC38A5, DNAAF8, CLCN5, INHBB, HORMAD2, DNAJC27, GPAT3, RGS5, DTX2, MIR3667HG, IFI27, NCF1, INTS9, KRTAP13-4, TRIM16L, ENPP7,
ANKRD34B, ARID5A, HTR3C, ATP6V1E2, OR2B11, PLEKHN1, FMOD, PRICKLE4, CLEC12A, MTIF3, ETV3, CBX8, LOC100287015, FYB1, SMIM10, FERMT1, CSF3R, CD320, SLCO3A1, KRTAP10-6, AK1, RASGRP4, LINC00472, CSH1, AXDND1,
PABPC4L, SH3BP4, B3GNT6, KISS1, GPX8, MRPL37, SDR39U1, NME8, TMEM11, C22orf46P, EVA1B, MDFI, IGKV1D-8, SLCO6A1, IPPK, CLDN7, SRGN, NLRC4, AIFM1, FGF7P3, TSPAN10, AURKB, IVL, RABEP2, SLX9,
CD300A, TDRD3, NLRP9, OR8S1, PTGIR, C11orf96, SOCS3, ZNF324B, ERCC1, C1QL1, WDR93, HOXB13, HAR1A, KRTAP8-1, LINC01521, MIR205HG, PPTC7, PLBD1, HRCT1, TFF1, KCNG2, PLAU, F11R, ZBTB45, ISCU,
ZBTB26, DEFB124, FAM20B, KCNJ14, FANCF, FSTL1, CLRN2, TBX5, DENND2C, ZNF396, ZSCAN5A, PLEKHA8, PCGF5, ARHGAP25, ITGA1, SUSD3, TFE3, FLJ45248, PSMA3, GJD3, EBP, LCE1E, GDF2, TYSND1, SLC16A6P1,
FLJ13224, ZNF837, CLIC3, SLC67A1-AS, MTX3, DEFB4A, CDADC1, HELZ2, NDUFB4, SESN2, SYT15, SLC19A3, OR10G2, CD164L2, ABITRAM, TAT, NCF1C, TM9SF1, PDGFRB, MFNG, SPRING1, TIMM50, GRB14, ZNF157, APH1A,
SPIRE2, DEF8, WDR37, C20orf181, QRFP, DEFB128, LINC01126, ID3, USP35, A2ML1, AGAP2-AS1, IRX4, ZC3H8, HRC, PKD1L2, GNLY, C21orf58, TMEM38A, LOC728743, SCT, BAAT, VGLL3, PCDHB3, XIRP2, ESR1,
CIB3, KRT78, HLA-DRB4, ITPRIPL2, ELF4, CYBB, LOC645181, GZMH, CCN1, OR11A1, HIGD1B, ADAMTSL4, IL17REL, PMEL, LGALS8, LOC284648, SLC6A10PB, LBX2-AS1, FLJ23867, TBX3, CKMT2, PPP1R18, IRF8, WDR81, NUDT8,
ARHGAP11B, GMIP, EFNA2, ZNF775, RTL3, NMRAL1, CCL17, MCHR2-AS1, SLC25A47, FCGR3A, RASSF4, NXF3, TLR6, LOC727799, TMEM119, VPREB3, EDDM3A, TBXA2R, TNXB, SIGLEC7, ELOVL7, ITPRIP, TIMM8A, VWA5B2, DMBX1,
ZC4H2, OLR1, RASIP1, POLR2A, SHANK2-AS3, EXOC3, PRR21, PEAR1, ICAM2, FOXR1, TBL3, LOC648987, MNX1, PTH1R, LINC00315, CLDND2, INA, TAGAP, ASCL5, NALF2, C11ORF48, ARHGEF1, MROH6, MITF, EOLA2-DT,
ATP5MC3, USP6NL, ACP5, KCNV2, ENGASE, LIME1, ACP3, LPAR5, SLC19A4P, SIM2, TLR7, PMPCB, MSANTD3, CRIPTO, SLC30A2, WDR12, POMC, SPRR2E, PARPBP, ALDH3A1, LINC02907, SLC8A3, OR2M1P, FGD2, GLYATL1,
SLC12A7, TYROBP, DQX1, NDUFV3, SIGLEC14, RBMS3, SPRR1A, GOT2, RRM2B, TINAGL1, MORC1, FOXE1, PPT1, HDGF, PRR34, LIM2, DAB2, UNC93B1, NEFH, ERCC2, MECP2, GBP1, PDCD4-AS1, GPSM3, GFM2,
FOXD1, SCGB1C1, GMNC, MTFP1, FHDC1, HMHB1, UBE2DNL, ASB13, DYNLL2, CFAP46, OSTF1, HLA-DQB2, PAK4, MNMIP1, TBATA, PGAP4, CD2, MIR4435-2HG, CD3E, SCGB2B2, RUSC1, UBA3, ZNF367, CEACAM20, GABRR1,
SDSL, CXCR4, FGF7, EEF1A1P32, IL21R, PSMG4, NKX2-3, OSBPL6, MPP1, VSIG10L, GSC2, LILRP2, ARHGAP27, LHX8, DYNLT5, CFAP65, GSDMD, LTB4R2, PROX2, PCDHB19P, HLA-DRA, DEFB135, AKR1B10, SYDE1, FAM78A,
MPEG1, TERT, ATP5PD, UNC13D, LINC02693, WT1-AS, KCTD9P6, RLN2, PDP2, SNX29P2, THAP8, GGT8P, MUC3B, SDHCP2, FKBPL, USP17L25, ZNF688, FAHD1, CLDN15, OR2H1, TCN1, FRMD1, PRR22, BLNK, PSMG2,
CENPS, FLJ36848, ZNF174, OR2A20P, GIMAP7, ATP13A5, GPAT2, BRD2, NLRP1, OR4P4, LOC100128364, ASRGL1, OR4K2, TRPC5, CMC1, SLC10A3, GIMAP1, ARSF, CSF1R, CXCR2P1, PYY2, MUC12, MGP, FOXC2, SERPINB9,
TTLL8, VDAC1P1, IGFBP6, LRRC63, SLC2A9, MCM3, DNASE1L1, GPR156, TGFBI, IDH3G, NSMCE3, CEL, OR2A9P, RASAL3, ZNF593, MIDN, OR5K3, TRADD, AMIGO3, SAMD9L, TRAPPC14, OR10C1, RSPO3, SDHC, MAFK,
PAX1, PP14571, P2RY13, TREM2, CKM, PCDHA13, RP1L1, SOWAHD, SPMIP9, KRTAP2-3, CLEC17A, MCCD1, KCMF1, LOC401480, OR2T6, TEX44, CX3CR1, LINC02913, LINC00475, ARHGAP45, SCIN, AIM2, MYOG, MRPL42, AAK1,
LHFPL3, AIF1, FRMPD3, SLC12A6, AMDHD1, ROPN1B, HLA-DMA, ESRRG, PPY2P, PPP1R14B, MS4A15, TMEM239, MRAP2, VAMP1, ARMH4, DDX4, SFRP5, PGGHG, CHCHD3, MAGEA5P, MYH10, SPINK7, KMT2D, AMN, CXCL16,
SCNN1B, OSBPL1A, SLC22A25, RUNX3, RAB3GAP2, MIR646HG, TAL1, EVX1, RND3, ERI2, LY6S-AS1, OSM, CNFN, DMKN, F11, PCP4L1, C22orf15, CASKIN2, ZNF648, SNAPC3, CYP2W1, LGI3, PRSS8, ETS1, TUT1,
GDNF, PPP1R15A, RTP2, HYAL3, SLC5A2, OR5B21, PPIP5K2, NDUFA6, TMEM255B, WDR62, MPDU1, SPINDOC, KIR2DL4, ABCG2, PLIN4, EMB, CLCNKB, NALF1, LRRC41, TM6SF2, POLR1HASP, CCL22, MON1B, GRIN2D, MX2,
DOLPP1, MMP7, FFAR3, CPT1A, ZNF341, IAPP, CCDC85B, ST14, CD74, LCE3E, LTBR, RNASEL, CNR2, RHBDD3, CYTOR, PPARGC1A, KRT16P2, CCDC187, CELA2B, CLCN1, NCF4, CT47A11, DENND11, MAPK15, DBF4B,
KAAG1, SH3BP2, IFITM5, NXNL1, NKX2-5, CPLX1, TKFC, SNRNP70, ERAS, LGALS4, CNTROB, ARMCX3, FAM222B, ATP5PF, PRMT3, PMEPA1, DSE, MAFA, CAV1, MMP19, SPSB4, RUBCNL, IL18R1, C11orf16, FOXI3,
CD93, IFI35, OR10H2, EPHX3, SNPH, APEX2, TAPBPL, HLA-DRB3, PLEKHA8P1, SLC4A9, LETM1, STING1, ACTBL2, IFNL3, TLR2, ENTPD2, CALML5, UCN2, BICDL2, C20orf173, POLR2F, GHRHR, F13A1, C19orf73, ANKRD29,
STN1, GBP6, IFITM4P, AGMAT, SCN4A, LAT2, TPI1, LIPN, ENTPD5, CIMAP2, MRPS21, CD69, GAL3ST4, TOMM40, TFEC, BBS9, FTMT, TRAM2, ERICH1, CYP17A1, MYF6, LHFPL5, ACER2, MAB21L3, MGAT5,
DLX3, SLC52A3, LOC90246, PRB3, EPSTI1, ANKRD11, PRF1, FOXM1, LINC00574, CARD14, NOS3, IL22RA2, PNPLA1, SOX8, EMP1, GLIS3-AS1, APTX, LYPD3, RILPL1, SYP, KCNA2, FGF7P6, DCN, SPNS2, SCGB2A2,
CASP16P, GUCA2A, OR2T33, ITGAM, PPP1R3D, TRMT61B, SBK2, SNAI1, BCL2L11, CPTP, WDR38, MAP1LC3C, ZBTB1, TRIM5, MYO1F, COL6A2, GALR3, S100A6, OGN, CD33, MMP11, TTLL2, PRKACA, DNAJA3, IRF5,
GIMAP2, CCM2L, LGALS7, TMEM88, GABRA1, CDR1, PPBPP1, ADGRE2, CFD, UQCRQ, RCAN2, ATP5F1C, SLC25A3, MRPL2, PTGES, B3GNT5, PCK1, ZNF517, ZNF271P, IL4R, TMEM167A, YBX3, ECT2, MIP, TPSG1,
OR5V1, RFLNB, SGPP2, TLR3, LOC100129434, HAPLN4, CRIP1, NUCB1, NDUFS7, C20orf144, KRTAP13-1, STS, MMACHC, FCER1G, EDNRA, CH25H, SACK1H, GPIHBP1, LAMB2, LIN28A, TRIM42, VSIG4, RNF151, LY6G5C, GFER,
LMCD1, HCN4, PATE3, PALMD, ZFHX2, TGM7, KRTAP4-1, MANF, AOC1, HAND2, FHL5, HHAT, H1-0, EIF5A2, C1QC, CMKLR2, H1-9P, TGFBR2, MYO1H, NDRG4, GDF15, LTC4S, LOC100130938, AGTRAP, VENTX,
PGBDF, RHOBTB2, DGKQ, ADM, TCP10L3, SAMSN1, SCN4B, LOC339352, LCE2A, TM4SF18, CLASP1, FOS, HLA-F, GLIS3, ZNF846, SLC25A40
